Hypoxemia
Homo sapiens, Human Phenotype Ontology gene annotations

An abnormally low level of blood oxygen.

Identifier: HP:0012418
Synonyms: Low blood oxygen level
Parent terms: is a Abnormal blood oxygen level
Child terms with annotated genes: Oxygen desaturation on exertion (2); Orthodeoxia (14)

Genes with this phenotype in their diseases (43):
- ABCA3 (ATP binding cassette subfamily A member 3): Pediatric acute respiratory distress syndrome (ORPHA:685082, very frequent); interstitial lung disease due to ABCA3 deficiency (OMIM:610921)
- ACTA1 (actin alpha 1, skeletal muscle): Congenital fiber-type disproportion myopathy (ORPHA:2020, occasional)
- AHDC1 (AT-hook DNA binding motif containing 1): AHDC1-related intellectual disability - obstructive sleep apnea - mild dysmorphism syndrome (OMIM:615829, 1/1)
- BTNL2 (butyrophilin like 2): sarcoidosis, susceptibility to, 2 (OMIM:612387)
- CD40LG (CD40 ligand): hyper-IgM syndrome type 1 (OMIM:308230, 1/5)
- CNOT1 (CCR4-NOT transcription complex subunit 1): Pancreatic agenesis-holoprosencephaly syndrome (ORPHA:556955, occasional)
- CSF2RA (colony stimulating factor 2 receptor subunit alpha): Hereditary pulmonary alveolar proteinosis (ORPHA:264675, frequent)
- CSF2RB (colony stimulating factor 2 receptor subunit beta): Hereditary pulmonary alveolar proteinosis (ORPHA:264675, frequent)
- DMRT2 (doublesex and mab-3 related transcription factor 2): spondylocostal dysostosis 7 (OMIM:621523, 1/1)
- DST (dystonin): lethal congenital contracture syndrome 12 (OMIM:621511, 1/1)
- EIF2AK4 (eukaryotic translation initiation factor 2 alpha kinase 4): Pulmonary capillary hemangiomatosis (ORPHA:199241, frequent)
- ENG (endoglin): telangiectasia, hereditary hemorrhagic, type 1 (OMIM:187300)
- FBN1 (fibrillin 1): Neonatal Marfan syndrome (ORPHA:284979, very frequent)
- FGFR3 (fibroblast growth factor receptor 3): Achondroplasia (ORPHA:15, occasional)
- GATA6 (GATA binding protein 6): Congenital diaphragmatic hernia (ORPHA:2140, frequent)
- HACD1 (3-hydroxyacyl-CoA dehydratase 1): Congenital fiber-type disproportion myopathy (ORPHA:2020, occasional)
- HBB (hemoglobin subunit beta): Sickle cell anemia (ORPHA:232, occasional); sickle cell disease (OMIM:603903)
- HLA-DRB1 (major histocompatibility complex, class II, DR beta 1): Autoimmune pulmonary alveolar proteinosis (ORPHA:747, frequent); sarcoidosis (OMIM:181000)
- IFT140 (intraflagellar transport 140): Cranioectodermal dysplasia 5 (OMIM:621180, 1/1)
- IRF4 (interferon regulatory factor 4): immunodeficiency 131 (OMIM:621097, 1/1)
- ITGA7 (integrin subunit alpha 7): Congenital fiber-type disproportion myopathy (ORPHA:2020, occasional)
- LONP1 (lon peptidase 1, mitochondrial): Congenital diaphragmatic hernia (ORPHA:2140, frequent)
- MAP3K20 (mitogen-activated protein kinase kinase kinase 20): Congenital fiber-type disproportion myopathy (ORPHA:2020, occasional)
- MARS1 (methionyl-tRNA synthetase 1): severe early-onset pulmonary alveolar proteinosis due to MARS deficiency (OMIM:615486, 14/29)
- MYH7 (myosin heavy chain 7): Ebstein malformation of the tricuspid valve (ORPHA:1880, occasional)
- MYL2 (myosin light chain 2): Congenital fiber-type disproportion myopathy (ORPHA:2020, occasional)
- NKX2-1 (NK2 homeobox 1): brain-lung-thyroid syndrome (OMIM:610978, 6/7)
- PHOX2B (paired like homeobox 2B): central hypoventilation syndrome, congenital, 1, with or without Hirschsprung disease (OMIM:209880)
- PTRH2 (peptidyl-tRNA hydrolase 2): Infantile multisystem neurologic-endocrine-pancreatic disease (ORPHA:456312, occasional)
- RHAG (Rh associated glycoprotein): Rh deficiency syndrome (ORPHA:71275, occasional)
- RHCE (Rh blood group CcEe antigens): Rh deficiency syndrome (ORPHA:71275, occasional)
- RHD (Rh blood group D antigen): Rh deficiency syndrome (ORPHA:71275, occasional)
- SELENON (selenoprotein N): Congenital fiber-type disproportion myopathy (ORPHA:2020, occasional)
- SFTPB (surfactant protein B): Pediatric acute respiratory distress syndrome (ORPHA:685082, very frequent)
- SFTPC (surfactant protein C): surfactant metabolism dysfunction, pulmonary, 2 (OMIM:610913, 17/17); Pediatric acute respiratory distress syndrome (ORPHA:685082, very frequent)
- SLC34A2 (solute carrier family 34 member 2): Pulmonary alveolar microlithiasis (ORPHA:60025, occasional)
- SLC35A1 (solute carrier family 35 member A1): SLC35A1-CDG (ORPHA:238459, very frequent)
- SOX17 (SRY-box transcription factor 17): primary pulmonary hypertension 7 (OMIM:621248, 1/1)
- SOX9 (SRY-box transcription factor 9): Isolated Pierre Robin sequence (ORPHA:718, frequent)
- STAC3 (SH3 and cysteine rich domain 3): Bailey-Bloch congenital myopathy (OMIM:255995, 1/1)
- TPM2 (tropomyosin 2): Congenital fiber-type disproportion myopathy (ORPHA:2020, occasional)
- TPM3 (tropomyosin 3): Congenital fiber-type disproportion myopathy (ORPHA:2020, occasional)
- ZFPM2 (zinc finger protein, FOG family member 2): Congenital diaphragmatic hernia (ORPHA:2140, frequent)

Further genes annotated to more specific terms (12):
ATP11A, DPP9, DSP, FAM13A, MUC5B, PARN, RTEL1, SFTPA1, SFTPA2, STN1, TERC, TERT
